Organism: Homo sapiens
Source: Harmonizome dataset DisGeNET Gene-Phenotype Associations
Set type: phenotype
Association: gene-phenotype associations curated from genetic association studies
Measurement: genetic association by data aggregation from genome-wide association and other genetic association studies

Genes (18):
AGER CACNA2D1 HTR2C BDNF CXCR4 HMGB1 TNF OPRM1 TAC1 PRKG1 GFRA1 GRM5 GAL CYP17A1 GRIN1 SCN10A NTRK1 SCN9A

Set: Nerve Pain
Link: https://www.disgenet.org/browser/0/1/0/C0751372
